GO term: acetyl-CoA synthetase activity
Species: Caenorhabditis elegans
Database: Gene Ontology annotations
Description: Catalysis of the reaction: acetate + ATP + CoA = acetyl-CoA + AMP + diphosphate.
Identifier: GO:0003987
Synonyms: acetate-CoA ligase activity; acetyl-coenzyme A synthetase activity
Parent terms: is a CoA-ligase activity
Aspect: molecular function
Evidence codes: IBA biological aspect of ancestor; IEA electronic annotation

Genes annotated directly (1):
- acs-19 (Acetyl-coenzyme A synthetase): enables, IEA; IBA
